Increased Diameter Of Long Bones MP:0008151
Mus musculus, Enrichr library MGI Mammalian Phenotype Level 4 2024

Set type: genes associated with a phenotype
Resource: http://www.informatics.jax.org/

Genes (21):
Rbl1, Tnfrsf11a, Cnn1, Slc10a7, Thra, Cdkn1c, Ids, Pthlh, Tnfrsf11b, Tnfsf11, Col11a1, Dmp1, Prickle1, Sfrp4, Hspg2, Phex, Fgfr3, Acp5, Gusb, Col2a1, Chst11
